neuropeptide hormone activity (GO:0005184)
Drosophila melanogaster, FlyEnrichr library GO Molecular Function 2018

Set type: genes annotated to a Gene Ontology molecular function

Genes (33):
Akh, ETH, Burs, Ptth, Lk, SIFa, Nplp1, AstC, CCAP, amn, Dh31, CCHa2, Crz, Tk, Nplp2, Ms, sNPF, NPF, Mip, Proc, Eh, Hug, Dh44, ITP, Nplp3,
Dsk, AstA, CNMa, Capa, Pdf, Pburs, CCHa1, Nplp4
